Organism: Homo sapiens
Source: Harmonizome dataset PFOCR Pathway Figure Associations 2024
Set type: pathway
Association: protein-pathway associations extracted from figures in published literature
Measurement: association by literature curation

Genes (7):
STAT3, CDK2, MTOR, CDK6, CDK1, TGFBI, CDK4

Gene set: PMC10865100__F1
Classical model of G1–S transition regulated by cyclins and cyclin-dependent kinases (CDK) (Pathway Figure Optical Character Recognition, )
Study: PMC10865100
Link: https://pfocr.wikipathways.org/figures/PMC10865100__F1.html
